Enhancer of zeste homolog 2 (EZH2)
Therapeutic Target Database, successful target

Gene: EZH2
Synonyms: Lysine Nmethyltransferase 6; Lysine N-methyltransferase 6; KMT6; Histonelysine Nmethyltransferase EZH2; Histone-lysine N-methyltransferase EZH2; EZH2; ENX1; ENX-1
Class: Methyltransferase
EC number: EC 2.1.1.43
Function: Catalytic subunit of the PRC2/EED-EZH2 complex, which methylates 'Lys-9' (H3K9me) and 'Lys-27' (H3K27me) of histone H3, leading to transcriptional repression of the affected target gene. Able to mono-, di- and trimethylate 'Lys-27' of histone H3 to form H3K27me1, H3K27me2 and H3K27me3, respectively. Displays a preference for substrates with less methylation, loses activity when progressively more methyl groups are incorporated into H3K27, H3K27me0 > H3K27me1 > H3K27me2. Compared to EZH1-containing complexes, it is more abundant in embryonic stem cells and plays a major role in forming H3K27me3, which is required for embryonic stem cell identity and proper differentiation. The PRC2/EED-EZH2 complex may also serve as a recruiting platform for DNA methyltransferases, thereby linking two epigenetic repression systems. Genes repressed by the PRC2/EED-EZH2 complex include HOXC8, HOXA9, MYT1, CDKN2A and retinoic acid target genes. EZH2 can also methylate non-histone proteins such as the transcription factor GATA4 and the nuclear receptor RORA. Regulates the circadian clock via histone methylation at the promoter of the circadian genes. Essential for the CRY1/2-mediated repression of the transcriptional activation of PER1/2 by the CLOCK-ARNTL/BMAL1 heterodimer; involved in the di and trimethylation of 'Lys-27' of histone H3 on PER1/2 promoters which is necessary for the CRY1/2 proteins to inhibit transcription. Polycomb group (PcG) protein.

Drugs by highest clinical status
Approved: Tazemetostat (inhibitor)
Phase 2: DS-3201b
Phase 1/2: CPI-1205 (inhibitor); SHR2554; CPI-0209
Phase 1: GSK2816126 (modulator); PF-06821497; DS-3201 (inhibitor); HH2853
Patented: PMID28394193-Compound-33 (inhibitor); PMID28394193-Compound-Figure3bI (inhibitor); PMID28394193-Compound-35; PMID28394193-Compound-54 (inhibitor); PMID28394193-Compound-24 (inhibitor); PMID28394193-Compound-27 (inhibitor); PMID28394193-Compound-25 (inhibitor); PMID28394193-Compound-50 (inhibitor); PMID28394193-Compound-47 (inhibitor); PMID28394193-Compound-21 (inhibitor); PMID28394193-Compound-41 (inhibitor); PMID28394193-Compound-53 (inhibitor); PMID28394193-Compound-Figure5aVIII (inhibitor); PMID28394193-Compound-38 (inhibitor); PMID28394193-Compound-51 (inhibitor); PMID28394193-Compound-31 (inhibitor); PMID28394193-Compound-42 (inhibitor); PMID28394193-Compound-15 (inhibitor); PMID28394193-Compound-52 (inhibitor); PMID28394193-Compound-32 (inhibitor); PMID28394193-Compound-23 (inhibitor); PMID28394193-Compound-29 (inhibitor); PMID28394193-Compound-30 (inhibitor); PMID28394193-Compound-39 (inhibitor); PMID28394193-Compound-49 (inhibitor); PMID28394193-Compound-43 (inhibitor); PMID28394193-Compound-40 (inhibitor); PMID28394193-Compound-Figure3bIII (inhibitor); PMID28394193-Compound-36 (inhibitor); PMID28394193-Compound-28 (inhibitor); PMID28394193-Compound-22 (inhibitor); PMID28394193-Compound-18 (inhibitor); PMID28394193-Compound-16 (inhibitor); PMID28394193-Compound-44 (inhibitor); PMID28394193-Compound-20 (inhibitor); PMID28394193-Compound-19 (inhibitor); PMID28394193-Compound-37 (inhibitor); PMID28394193-Compound-Figure3bII (inhibitor); PMID28394193-Compound-26 (inhibitor); PMID28394193-Compound-17 (inhibitor); PMID28394193-Compound-34 (inhibitor); PMID28394193-Compound-56 (inhibitor); PMID28394193-Compound-46 (inhibitor); PMID28394193-Compound-57 (inhibitor); PMID28394193-Compound-14 (inhibitor); PMID28394193-Compound-12 (inhibitor); PMID26882240-Compound-1 (inhibitor); PMID28394193-Compound-55 (inhibitor); PMID28394193-Compound-45 (inhibitor); PMID28394193-Compound-13 (inhibitor)
Investigative: EPZ005687 (inhibitor); EI1 (inhibitor); UNC1999 (inhibitor); MS1943; GSK343 (inhibitor)
